TG(22:0/22:1(13Z)/20:5(5Z,8Z,11Z,14Z,17Z))
Homo sapiens, Harmonizome dataset HMDB Metabolites of Enzymes

Link: http://www.hmdb.ca/metabolites/HMDB46602
Set type: metabolite
Association: protein-metabolite associations by manual literature curation
Measurement: association by literature curation

Genes (34):
LIPG PNPLA3 LPL P4HB LIPF MOGAT2 LIPC CPT2 APOA4 CES1 MOGAT1 PNPLA4 MGLL PNLIP CPT1B SLC27A1 APOA5 MTTP LIPE APOE MOGAT3 CPT1A PNLIPRP1 CETP DGAT2
CEL CD36 APOC3 DGAT1 PLB1 APOA1 APOB PNLIPRP2 LIPA
